GO term: protein binding (part 7 of 22)
Species: Mus musculus
Database: Gene Ontology annotations
Description: Binding to a protein.
Identifier: GO:0005515
Synonyms: protein amino acid binding
Parent terms: is a binding
Child terms with annotated genes: SNARE binding (113); opsonin binding (22); complement binding (26); farnesylated protein binding (1); G-protein alpha-subunit binding (43); fibronectin binding (40); p53 binding (76); opsin binding (5); dystroglycan binding (14); signaling receptor binding (1476); calmodulin binding (125); lamin binding (18); profilin binding (12); beta-catenin binding (115); cytoskeletal protein binding (1001); transcription factor binding (654); Wnt-protein binding (30); growth factor binding (144); enzyme binding (2388); protein domain specific binding (804); cytokine binding (146); clathrin binding (51); cyclin binding (35); hemoglobin binding (10); GTP-dependent protein binding (27); beta-2-microglobulin binding (26); kininogen binding (4); heat shock protein binding (155); translation initiation factor binding (38); G-protein beta-subunit binding (26); G-protein gamma-subunit binding (3); haptoglobin binding (4); ubiquitin-like protein binding (115); copper-dependent protein binding (3); GTPase activating protein binding (21); apolipoprotein binding (18); very-low-density lipoprotein particle binding (5); inhibin binding (5); nodal binding (5); co-receptor binding (12); histone binding (163); identical protein binding (2563); X11-like protein binding (1); ATP-dependent protein binding (12); laminin binding (32); proteoglycan binding (53); angiostatin binding (4); phosphatidylinositol 3-kinase binding (43); insulin binding (5); insulin receptor substrate binding (15); transmembrane transporter binding (179); S100 protein binding (14); bone sialoprotein binding (1); alpha-catenin binding (12); gamma-catenin binding (14); dynein light chain binding (12); dynein heavy chain binding (15); dynein intermediate chain binding (40); TRAIL binding (3); SMAD binding (87)
Aspect: molecular function
Further genes annotated only to more specific terms: 3836
Evidence codes: IDA direct assay; IGI genetic interaction; IMP mutant phenotype; IPI physical interaction; ISS sequence or structural similarity

Genes annotated directly, continued:
- Epb41: enables, IPI with Trpc4 (has input Trpc4) PMID:18987665; IPI with Atp2b1 PMID:23460639
- Epb41l1: enables, IPI with Itpr1 (has input Itpr1) PMID:12444087; IPI with Cadm3 (has input Cadm3) PMID:15893517
- Epb41l2 (erythrocyte membrane protein band 4.1 like 2): enables, IPI with Sptbn5 (has input Sptbn5) PMID:18796539; IPI with Pals2 PMID:22025680
- Epb41l3: enables, IPI with Cntnap1 (occurs in spinal cord) PMID:21632923
- Epb41l4b: enables, IPI with UniProtKB:Q6ZSZ5 PMID:22006950
- Epb41l5: enables, IPI with Itgb1 (has input Itgb1) PMID:18794329; IPI with Ctnnd1 (has input Ctnnd1) PMID:18794329; IPI with Pxn (has input Pxn) PMID:18794329
- Epha1: enables, IPI with UniProtKB:P20827 (has input Efna1) PMID:11519828; IPI with UniProtKB:P52797 (has input Efna3) PMID:11519828; IPI with UniProtKB:P52798 (has input Efna4) PMID:11519828
- Epha2 (Eph receptor A2): enables, IPI with Vav2 PMID:16782872; IPI with Vav3 PMID:16782872; IPI with Epha4 PMID:16977320
- Epha3: enables, IPI with Nck1 (has input Nck1) PMID:19505147
- Epha4: enables, IPI with Ephb2 PMID:16977320; IPI with Epha2 PMID:16977320; IPI with Ngef PMID:17143272; IPI with Chn1 PMID:17719550; 5 more
- Epha5: enables, IPI with Ret PMID:22304922; IPI with Efna5 (occurs in retina; has input Efna5) PMID:9883724; IPI with Efna2 (occurs in retina; has input Efna2) PMID:9883724
- Epha7 (Eph receptor A7): enables, IPI with Efna5 PMID:11089974; IPI with Efna5 (occurs in Ammon's horn) PMID:19036963
- Epha8: enables, IPI with UniProtKB:P06241 PMID:10498895; IPI with UniProtKB:P48736 PMID:11416136; IPI with Anks1 PMID:17875921; IPI with UniProtKB:Q7Z6G8 PMID:17875921; 4 more
- Ephb1: enables, IPI with Src PMID:12925710; IPI with Shc1 PMID:12925710; IPI with Grb2 PMID:12925710; IPI with Chn1 PMID:17785183; 1 more
- Ephb2: enables, IPI with Aqp1 PMID:10839360; IPI with Grin1 (has input Grin1) PMID:11754835; IPI with Efnb2 (has input Efnb2) PMID:11780069; IPI with Ephb4 (occurs in retina; has input Ephb4) PMID:12971893; 10 more
- Ephb4: enables, IPI with Ephb2 (occurs in retina; has input Ephb2) PMID:12971893
- Epm2a: enables, IPI with Gsk3b PMID:16959610; IPI with UniProtKB:Q6VVB1 PMID:22578008; IPI with Prkn (has input Prkn) PMID:28063983
- Epm2aip1: enables, IPI with Gys1 (has input Gys1) PMID:24142699
- Epop: enables, IPI with Suz12 (has input Suz12) PMID:23180766; IPI with Eed (has input Eed) PMID:23180766; IPI with Gtf2e2 (has input Gtf2e2) PMID:23180766; IPI with Suz12 PMID:23180766; 3 more
- Epor: enables, IPI with Plcg1 PMID:15953601; IPI with Plcg2 PMID:15953601; IPI with Jak2 PMID:17024180; IPI with Rnf41 (has input Rnf41) PMID:18495327; 1 more
- Eppin: enables, IPI with Svs3a, Svs5, UniProtKB:Q64356, UniProtKB:Q8C1W4 (occurs in sperm; occurs in sperm flagellum; occurs in sperm head) PMID:32044375
- Eprs1: enables, IPI with Slc27a1 PMID:28178239
- Eps15: enables, IPI with UniProtKB:Q9UMX0 PMID:16159959; IPI with Usp8 PMID:16771824; IPI with Sgip1 (has input Sgip1) PMID:17626015; IPI with Sgip1 PMID:17626015; 3 more
- Eps15l1: enables, IPI with Dab2 PMID:22648170; IPI with Eps15 PMID:9446614
- Eps8 (EGFR pathway substrate 8): enables, IPI with Sos1 PMID:11524436; IPI with UniProtKB:Q8IZP0 PMID:15289329; IPI with UniProtKB:Q9UQB8 PMID:15289329; IPI with Abi1 PMID:15558031; 13 more
- Eqtn: enables, IPI with Snap25 (has input Snap25) PMID:19285662
- Erbb2: enables, IPI with Erbin (has input Erbin) PMID:10878805; IPI with Cdk5 PMID:11276227; IPI with Cdk5r1 PMID:11276227; IPI with Adrb2 PMID:17043217; 4 more
- Erbb3 (erb-b2 receptor tyrosine kinase 3): enables, IPI with Cdk5 PMID:11276227; IPI with Cdk5r1 PMID:11276227; IPI with Erbb2 PMID:20639901; IPI with Myoc PMID:23897819
- Erbb4: enables, IPI with UniProtKB:Q9NZC7 (occurs in cytoplasm) PMID:16061658
- Erbin: enables, IPI with Erbb2 (has input Erbb2) PMID:10878805
- Erc1: enables, IPI with Rab6a (has input Rab6a) PMID:11929610
- Erc2: enables, IPI with Ppfia1 (has input Ppfia1) PMID:23791195; IPI with Ppfia4 (has input Ppfia4) PMID:23791195; IPI with Ppfia2 (has input Ppfia2) PMID:23791195
- Ercc1: enables, IPI with Tbp (occurs in liver; occurs in nucleus; has input Tbp) PMID:22323595; IPI with Taf6 (occurs in liver; occurs in nucleus; has input Taf6) PMID:22323595; IPI with Taf10 (occurs in liver; occurs in nucleus; has input Taf10) PMID:22323595; IPI with Taf12 (occurs in liver; occurs in nucleus; has input Taf12) PMID:22323595; 2 more
- Ercc6l2: enables, IPI with Cyren PMID:32355287
- Ercc8 (excision repaiross-complementing rodent repair deficiency, complementation group 8): enables, IPI with Ssbp4 PMID:20211142
- Erfe: enables, IPI with UniProtKB:P18075 PMID:30097509; IPI with UniProtKB:P22003 PMID:30097509; IPI with UniProtKB:P22004 PMID:30097509; IPI with UniProtKB:P12643 PMID:31800957; 1 more
- Erg: enables, IPI with UniProtKB:O88974 PMID:11791185
- Ergic2: enables, IPI with Otof PMID:22613993
- Eri1: enables, IPI with Lsm1 PMID:23202588; IPI with Upf1 PMID:23202588
- Eri3: enables, IPI with Prnp (has input Prnp) PMID:11571277
- Erlin2: enables, IPI with Itpr1 PMID:23884412; IPI with Tmem259 PMID:25977983; IPI with Itpr1 PMID:35568199
- Erln: enables, IPI with Atp2a2 PMID:27923914
- Ern1 (endoplasmic reticulum to nucleus signalling 1): enables, IPI with Tnfrsf1a PMID:16680093; IPI with Traf2, Dab2ip (occurs in lung microvascular endothelial cell) PMID:18281285; IPI with Dab2ip (happens during response to endoplasmic reticulum stress) PMID:18281285; IPI with Usp14 PMID:19135427; 2 more
- Ern2: enables, IPI with UniProtKB:Q12933 PMID:10650002
- Erp44: enables, IPI with Itpr1 (occurs in endoplasmic reticulum) PMID:15652484; IPI with Rabl2 (occurs in testis; has input Rabl2) PMID:23055941; IPI with C1ql4 (has input C1ql4) PMID:23449976
- Errfi1 (ERBB receptor feedback inhibitor 1): enables, IPI with Grb2 PMID:15102471; IPI with Grb2 PMID:16247031; IPI with Mapk1 PMID:20418913; IPI with Abl1 PMID:22975324; 2 more
- Espn: enables, IPI with Myo3b (has input Myo3b) PMID:22264607; IPI with Myo3b PMID:26926603; IPI with UniProtKB:Q8K3H5 PMID:26926603; IPI with Asb17 PMID:35070814
- Espnl: enables, IPI with Myo3b PMID:26926603; IPI with UniProtKB:Q8K3H5 PMID:26926603
- Esr1: enables, IPI with UniProtKB:Q15788 PMID:10207113; IPI with Phb2 PMID:12878603; IPI with Slc30a9 (has input Slc30a9) PMID:15988012; IPI with UniProtKB:Q15788 PMID:16282588; 9 more
- Esr2: enables, IPI with Rbm39 (has input Rbm39) PMID:11704680; IPI with Fos PMID:21565615
- Esrra: enables, IPI with UniProtKB:Q8TD08 PMID:21190936
- Esrrb: enables, IPI with UniProtKB:Q16665 PMID:18509053; IPI with Nanog PMID:18957414; IPI with Tfcp2l1 PMID:20362541; IPI with Nr0b1 PMID:20362541; 8 more
- Esrrg: enables, IPI with Ncoa2 PMID:10428842; IPI with Crebzf PMID:19690166; IPI with UniProtKB:Q9NS37 (occurs in nucleus) PMID:19690166
- Esyt1: enables, IPI with Slc2a4 PMID:19255425
- Etfa: enables, IPI with Ngb (has input Ngb) PMID:22079573
- Etl4 (enhancer trap locus 4): enables, IPI with UniProtKB:Q96A23 PMID:12522145
- Ets1: enables, IPI with UniProtKB:P45481 PMID:20534573; IPI with UniProtKB:O43711 PMID:22516263; IPI with UniProtKB:P31314 PMID:22516263; IPI with Atf2 PMID:7774816; 1 more
- Etv3: enables, IPI with Ddx20 (has input Ddx20) PMID:12007404
- Etv6: enables, IPI with Sin3a (has input Sin3a) PMID:12527908
- Eva1b: enables, IPI with Znrd2 (has input Znrd2) PMID:11591653
- Evc: enables, IPI with Evc2 PMID:21356043; IPI with Iqce PMID:24582806; IPI with Evc2 PMID:24582806; IPI with Efcab7 PMID:24582806
- Evc2 (EvC ciliary complex subunit 2): enables, IPI with Evc PMID:21356043; IPI with Evc PMID:24582806; IPI with Iqce PMID:24582806; IPI with Efcab7 PMID:24582806
- Evl: enables, IPI with Sema6a PMID:10993894; IPI with Dnmbp (has input Dnmbp) PMID:14506234; IPI with Raph1 (occurs in CNS neuron (sensu Vertebrata); occurs in cerebral cortex; has input Raph1) PMID:20417104; IPI with UniProtKB:P07737 PMID:23153535; 2 more
- Ewsr1 (Ewing sarcoma breakpoint region 1): enables, IPI with Pou5f1 (occurs in nucleus) PMID:15917470; IPI with Zswim4 PMID:20211142; IPI with Sycp3, Sycp1, Rec8, Prdm9 PMID:27932493; IPI with Sycp3, Sycp1, Prdm9 PMID:27932493; 4 more
- Exoc2: enables, IPI with Exoc3l PMID:18480549; IPI with Arl13b PMID:26582389
- Exoc3l: enables, IPI with Exoc5 PMID:18480549; IPI with UniProtKB:Q96A65 PMID:18480549; IPI with Exoc2 PMID:18480549
- Exoc4: enables, IPI with Exoc7 PMID:16601687; IPI with Dlg1 (occurs in neuron; has input Dlg1) PMID:19587293; IPI with Rala (has input Rala) PMID:21148297; IPI with Ncam1 (has input Ncam1) PMID:21389209; 1 more
- Exoc5: enables, IPI with Exoc3l PMID:18480549
- Exoc6: enables, IPI with UniProtKB:Q62739 PMID:23435566
- Exoc7: enables, IPI with Exoc4 PMID:16601687; IPI with UniProtKB:E1WAC8 PMID:20579884; IPI with Rala (has input Rala) PMID:21148297; IPI with Ncam1 (has input Ncam1) PMID:21389209; 1 more
- Exosc1: enables, IPI with UniProtKB:E9PZQ1 PMID:21791617
- Exosc4: enables, IPI with UniProtKB:E9PZQ1 PMID:21791617
- Exosc8 (exosome component 8): enables, IPI with Alms1 PMID:22693585
- Exph5: enables, IPI with Rab27a PMID:11773082
- Ext2: enables, IPI with UniProtKB:P52848 (has input Ndst1) PMID:18337501; IPI with Ndst1 PMID:18337501
- Eya1: enables, IPI with Six1 PMID:11734542; IPI with Six2 PMID:11734542; IPI with Six1 PMID:15141091; IPI with Six2 PMID:20956555; 6 more
- Eya2: enables, IPI with Sharpin PMID:20956555
- Eya3: enables, IPI with Six4 PMID:12215533; IPI with Six1 PMID:12215533; IPI with Six2 PMID:12215533; IPI with UniProtKB:P12755 PMID:19008232
- Ezh1: enables, IPI with Mtf2 PMID:20064376; IPI with Jarid2 PMID:20064376; IPI with Eed (has input Eed) PMID:9584197
- Ezh2: enables, IPI with Hdac1 (has input Hdac1) PMID:12900441; IPI with Eed (has input Eed) PMID:12900441; IPI with Eed (occurs in nucleus) PMID:12900441; IPI with Clock PMID:16717091; 23 more
- Ezr: enables, IPI with Abcc2 (has input Abcc2) PMID:12068294; IPI with UniProtKB:P32004 PMID:18321067; IPI with Spn PMID:21289089; IPI with Clic5 PMID:24285636; 4 more
- F13b: enables, IPI with F13a1 (part of blood coagulation) PMID:18224415
- F2 (coagulation factor II): enables, IPI with Serpinb6a (has input Serpinb6a) PMID:7608171
- F8a: enables, IPI with UniProtKB:P42859 PMID:11035034
- Fadd: enables, IPI with UniProtKB:Q14790 (part of positive regulation of canonical NF-kappaB signal transduction) PMID:12884866; IPI with UniProtKB:Q92851 (part of positive regulation of canonical NF-kappaB signal transduction) PMID:12884866; IPI with UniProtKB:Q62881 PMID:15383280; IPI with Fcmr (has input Fcmr) PMID:15632112; 26 more
- Faf1: enables, IPI with Fas (has input Fas) PMID:8524870
- Faf2: enables, IPI with Ubac2 PMID:31073040; IPI with Lmbr1l PMID:31073040
- Faim2: enables, IPI with Bcl2l1 (has input Bcl2l1) PMID:26582200
- Fam107a: enables, IPI with UniProtKB:P60709 PMID:21969592; IPI with UniProtKB:Q06830 PMID:21969592
- Fam114a1: enables, IPI with Agtrap PMID:35671117
- Fam120b: enables, IPI with Esr1 (has input Esr1) PMID:17595322; IPI with Rxra (has input Rxra) PMID:17595322; IPI with Pparg (has input Pparg) PMID:17595322
- Fam168b: enables, IPI with Cdc27 PMID:20716133
- Fam170a (family with sequence similarity 170, member A): enables, IPI with Lmnb1 PMID:39868537; IPI with Hspa2 PMID:39868537; IPI with Usp7 PMID:39868537; IPI with Csnk1a1 PMID:39868537; 1 more
- Fam209: enables, IPI with Dpy19l2 PMID:34471926; IPI with Ccin PMID:35793634; IPI with Cylc1 PMID:38573307
- Fam220a: enables, IPI with Stat3 PMID:23917203; IPI with Ptpn2 (has input Ptpn2) PMID:26026268
- Fam241b: enables, IPI with Caml (has input Caml) PMID:11591653; IPI with Matn1 (has input Matn1) PMID:11591653; IPI with Mospd3 (has input Mospd3) PMID:11591653; IPI with Arl6ip5 (has input Arl6ip5) PMID:11591653; 1 more
- Fam81a: enables, IPI with Syngap1 PMID:38452102; IPI with Grin2b PMID:38452102; IPI with Dlg4 PMID:38452102
- Fam89b: enables, IPI with UniProtKB:P12755 PMID:12646588; IPI with Limk1, Cdc42bpa, Cdc42bpb PMID:25107909
- Fam98a: enables, IPI with Plekhm1 PMID:27777970
- Fancd2: enables, IPI with H2ax PMID:17304220; IPI with Ggn (has input Ggn) PMID:23451117
- Fancl: enables, IPI with Ggn (has input Ggn) PMID:12574169; IPI with Ube2w PMID:21229326; IPI with Ggn (has input Ggn) PMID:23451117
- Fas: enables, IPI with Hipk3 PMID:11034606; IPI with Daxx PMID:11483955; IPI with UniProtKB:Q9UER7 PMID:11483955; IPI with Nol3 PMID:15383280; 12 more
- Fat1 (FAT atypical cadherin 1): enables, IPI with Enah (has input Enah) PMID:15148305
- Fat4 (FAT atypical cadherin 4): enables, IPI with Mpdz (has input Mpdz) PMID:19506035
- Fau: enables, IPI with PR:Q9D828 (has input PR:Q9D828) PMID:11591653; IPI with Sh3gl1 PMID:19796172; IPI with Bcl2l14 PMID:23298187
- Fbf1: enables, IPI with Rfx4 (has input Rfx4) PMID:18218630
- Fbh1: enables, IPI with UniProtKB:Q06609 PMID:24108124
- Fblim1: enables, IPI with UniProtKB:P52952 (occurs in nucleus; occurs in cytoplasm) PMID:14757752
- Fbln1 (fibulin 1): enables, IPI with Adamts1 (has input Adamts1) PMID:16061471; IPI with Acan (has input Acan) PMID:16061471
- Fbln2: enables, IPI with Nid2 (has input Nid2) PMID:12243745; IPI with Irak1 PMID:15102471
- Fbln5: enables, IPI with Loxl1 PMID:14745449; IPI with Ltbp4 PMID:25713297
- Fbn1: enables, IPI with Thsd4 (has input Thsd4) PMID:19940141; IPI with Adamtsl2 (has input Adamtsl2) PMID:25762570
- Fbn2: enables, IPI with Adamtsl2 (has input Adamtsl2) PMID:25762570
- Fbxl13: enables, IPI with Drc5 PMID:28630322
- Fbxl18: enables, IPI with Irf8 (has input Irf8) PMID:25331958
- Fbxl19: enables, IPI with Il1rl1 (has input Il1rl1) PMID:22660580
- Fbxl2: enables, IPI with Pcyt1a (has input Pcyt1a) PMID:21343341
- Fbxl20: enables, IPI with Rims1 PMID:17803915
- Fbxl21: enables, IPI with UniProtKB:P63208 (occurs in cytoplasm) PMID:23452855; IPI with Cry1 PMID:23452855; IPI with Cry1 (occurs in nucleus; occurs in cytoplasm) PMID:23452855; IPI with UniProtKB:Q13616 (occurs in cytoplasm) PMID:23452855; 6 more
- Fbxl3: enables, IPI with Cry1 PMID:17462724; IPI with Cry1 (occurs in nucleus) PMID:17462724; IPI with Cry2 PMID:17462724; IPI with Per2 PMID:23452855; 14 more
- Fbxl7: enables, IPI with UniProtKB:O14965 PMID:22306998; IPI with Birc5 PMID:25778398
- Fbxo11: enables, IPI with Bcl6 PMID:22113614
- Fbxo15: enables, IPI with Skp1 (has input Skp1) PMID:12665572; IPI with Cul1 (has input Cul1) PMID:12665572
- Fbxo2: enables, IPI with Itgb1 (has input Itgb1) PMID:15723043; IPI with Vcp (has input Vcp) PMID:15723043; IPI with Grin1 (has input Grin1) PMID:15809437; IPI with UniProtKB:P61823 PMID:17389369; 1 more
- Fbxo22: enables, IPI with Myog (has input Myog) PMID:19319192
- Fbxo24: enables, IPI with Srsf3, Srsf2, Srsf9 PMID:38470475; IPI with Piwil1 PMID:38470475; IPI with Foxk2 PMID:38735474
- Fbxo25: enables, IPI with Skp1 PMID:16714087
- Fbxo30: enables, IPI with Kif11 PMID:27117404; IPI with Slbp PMID:30980108
- Fbxo32: enables, IPI with UniProtKB:Q14896 PMID:19850579
- Fbxo38: enables, IPI with Klf7 PMID:14729953
- Fbxo4: enables, IPI with Ywhae PMID:21242966
- Fbxo43: enables, IPI with Cdc20 (has input Cdc20) PMID:16456547; IPI with Cdc20 PMID:16456547
- Fbxo44: enables, IPI with Rgs2 (has input Rgs2) PMID:25970626
- Fbxo45: enables, IPI with Mycbp2 (has input Mycbp2) PMID:19398581; IPI with Skp1 (has input Skp1) PMID:19398581; IPI with UniProtKB:P63208 PMID:19996097; IPI with Unc13a PMID:19996097
- Fbxo47: enables, IPI with Terf2 PMID:31724724; IPI with Terf1 PMID:31724724; IPI with Skp1 PMID:31724724; IPI with Cenpc1 PMID:39244596; 1 more
- Fbxo5: enables, IPI with Cdc20 (has input Cdc20) PMID:15526037; IPI with Rps6ka2 (has input Rps6ka2) PMID:15526037
- Fbxo6: enables, IDA PMID:12939278; IPI with Vcp (has input Vcp) PMID:15723043
- Fbxw11: enables, IPI with Skp1 PMID:11896578; IPI with Nfkbia PMID:11896578; IPI with UniProtKB:Q9Z301 PMID:18782782
- Fbxw2: enables, IPI with Rbx1 (has input Rbx1) PMID:19398581; IPI with Skp1 (has input Skp1) PMID:19398581; IPI with Cul1 (has input Cul1) PMID:19398581
- Fbxw5: enables, IPI with Tnfaip8l1 PMID:21600655; IPI with Eps8 PMID:23314863; IPI with Skp1 PMID:23314863
- Fbxw7 (F-box and WD-40 domain protein 7): enables, IPI with Notch1 (has input Notch1) PMID:11425854; IPI with Npm1 (has input Npm1) PMID:18625840; IPI with Nfe2l1 PMID:21953459; IPI with UniProtKB:O60260 (occurs in primary neuron (sensu Teleostei); occurs in brain) PMID:23858059
- Fbxw8 (F-box and WD-40 domain protein 8): enables, IPI with Cul7 (has input Cul7) PMID:16880526; IPI with Skp1 (has input Skp1) PMID:16880526; IPI with Pou5f1 PMID:29153991
- Fcer1a: enables, IPI with Hcls1 (has input Hcls1) PMID:7506729
- Fcer1g: enables, IPI with Cd300c2 (has input Cd300c2) PMID:12893283; IPI with Oscar (has input Oscar) PMID:15184345; IPI with Clec4n PMID:17050534; IPI with Syk PMID:17086186; 9 more
- Fcgbp: enables, IPI with Muc2 (occurs in intestine mucosa; has input Muc2) PMID:19432394
- Fcgr2b: enables, IPI with Inpp5d (has input Inpp5d) PMID:12893283
- Fcho1: enables, IPI with Necap1 PMID:24130457
- Fcho2: enables, IPI with UniProtKB:A7BFV9 PMID:20448150; IPI with UniProtKB:P42566 (occurs in plasma membrane) PMID:20448150; IPI with UniProtKB:Q15811 (occurs in plasma membrane) PMID:20448150; IPI with UniProtKB:A7BFV9 PMID:21762413
- Fchsd1: enables, IPI with Nfe2l2, Snx9 (occurs in cytosol) PMID:34168078
- Fchsd2 (FCH and double SH3 domains 2): enables, IPI with Was PMID:23437151; IPI with Wasl PMID:23437151
- Fcmr (Fc fragment of IgM receptor): enables, IPI with Fadd (has input Fadd) PMID:15632112
- Fcna: enables, IPI with Masp2 (has input Masp2) PMID:16328467
- Fcor: enables, IPI with Foxo1 PMID:22510882; IPI with Foxo3 PMID:22510882
- Fcrl5: enables, IPI with Lyn (has input Lyn) PMID:23509253; IPI with Ptpn6 (has input Ptpn6) PMID:23509253
- Fcrla: enables, IPI with Traf2 PMID:15102471
- Fech: enables, IPI with Slc25a37, Abcb10 PMID:20427704; IPI with UniProtKB:O15173 (occurs in mitochondrion) PMID:27599036; IPI with Abcb7, Abcb10 PMID:30765471
- Fem1b: enables, IPI with Nkx3-1 (has input Nkx3-1) PMID:18816836; IPI with Ankrd37 (has input Ankrd37) PMID:21723927
- Fer: enables, IPI with Plec PMID:12200133; IPI with Stat3 (has input Stat3) PMID:12738762; IPI with PR:P52332 (has input PR:P52332) PMID:12738762
- Fer1l5: enables, IPI with UniProtKB:Q00262 PMID:36696506
- Fer1l6 (fer-1 like family member 6): enables, IPI with Stx4a PMID:30516436; IPI with Vcl PMID:30516436
- Fermt3: enables, IPI with Itgb3 PMID:18278053; IPI with Itgb1 PMID:18278053
- Fes: enables, IPI with H2-K1 PMID:22522491; IPI with Ptpn11 PMID:22522491
- Fez1: enables, IPI with Ndn (has input Ndn) PMID:15649943; IPI with Magel2 (has input Magel2) PMID:15649943
- Fez2: enables, IPI with Ndn (has input Ndn) PMID:15649943; IPI with Magel2 (has input Magel2) PMID:15649943
- Ffar4: enables, IPI with Arrb2 (occurs in plasma membrane) PMID:20813258
- Fgd1: enables, IPI with Cttn (has input Cttn) PMID:12913069; IPI with Dbnl (has input Dbnl) PMID:12913069; IPI with Cttn PMID:12913069; IPI with Dbnl PMID:12913069; 1 more
- Fgf1: enables, IPI with UniProtKB:P15880 PMID:16263090
- Fgf10: enables, IPI with Fgfbp1 (has input Fgfbp1) PMID:15806171
- Fgf12: enables, IPI with Scn11a (has input Scn11a) PMID:11376006
- Fgf13: enables, IPI with Arid1b PMID:34010636
- Fgf15: enables, IPI with Malrd1 (has input Malrd1) PMID:23747249
- Fgf2: enables, IPI with Fgfrl1 (has input Fgfrl1) PMID:12813049; IPI with Fgfbp1 PMID:20851768; IPI with Fgfbp3 PMID:20851768; IPI with Snorc PMID:28323137; 1 more
- Fgf22: enables, IPI with Fgfbp1 (has input Fgfbp1) PMID:15806171
- Fgf23: enables, IPI with Kl PMID:17086194
- Fgf3: enables, IPI with UniProtKB:P15880 PMID:16263090
- Fgf4: enables, IPI with Fgfr2 (has input Fgfr2) PMID:8393815
- Fgf7 (fibroblast growth factor 7): enables, IPI with Fgfbp1 (has input Fgfbp1) PMID:15806171
- Fgfr1: enables, IPI with Crkl (has input Crkl) PMID:16399079; IPI with UniProtKB:P13596 PMID:16709412; IPI with Flrt1 PMID:16872596; IPI with Flrt3 PMID:16872596; 4 more
- Fgfr2 (fibroblast growth factor receptor 2): enables, IPI with Crkl (has input Crkl) PMID:16399079; IPI with Kl (has input Kl) PMID:16436388; IPI with Fgf4 (has input Fgf4) PMID:8393815; IPI with Fgf2 (has input Fgf2) PMID:8393815
- Fgfr3: enables, IPI with Sh2b2 PMID:11827956; IPI with Kl (has input Kl) PMID:16436388; IPI with Kl PMID:19966287
- Fgfr4: enables, IPI with Kl (has input Kl) PMID:16436388; IPI with Klb PMID:17452648; IPI with Kl PMID:19966287
- Fgl1: enables, IPI with UniProtKB:P18627 PMID:30580966; IPI with Lag3 PMID:30580966
- Fgr: enables, IPI with Clnk PMID:16439675
- Fhdc1: enables, IPI with Cep170 PMID:29742020
- Fhl1: enables, IPI with Rbpj PMID:24290140
- Fhl2: enables, IPI with Plcg2 PMID:15102471
- Fhl3: enables, IPI with Sox15 PMID:17363903
- Fhl5: enables, IPI with Spag8 (has input Spag8) PMID:20488182; IPI with Spag8 PMID:20488182
- Fign (fidgetin): enables, IPI with Akap8 PMID:16751186; IPI with Akap8 (occurs in nuclear matrix) PMID:16751186
- Fignl1: enables, IPI with Firrm PMID:37439366
- Filip1l: enables, IPI with UniProtKB:Q9CWM4 (occurs in centrosome) PMID:26655467
- Fip1l1: enables, IPI with Papola (has input Papola) PMID:19224921; IPI with Ahcyl1 (has input Ahcyl1) PMID:19224921; IPI with UniProtKB:P51003 PMID:19224921
- Firrm: enables, IPI with Fignl1 PMID:37439366
- Fiz1: enables, IPI with Flt3 (has input Flt3) PMID:10409713; IPI with Flt3 (has input Flt3) PMID:20360400
- Fkbp10: enables, IPI with Ssbp2 (has input Ssbp2) PMID:11591653
- Fkbp1a (FK506 binding protein 1a): enables, IPI with Ryr1 (has input Ryr1) PMID:12704193; IPI with Ryr1 (has input Ryr1) PMID:14592808; IPI with Ryr1 (has input Ryr1) PMID:15289441; IPI with Ryr1 PMID:18268335; 1 more
- Fkbp1b: enables, IPI with Ryr2 (has input Ryr2) PMID:14592808; IPI with Ryr2 (has input Ryr2) PMID:16481613; IPI with Ryr2 PMID:16481613; IPI with Ryr2 PMID:22939628
- Fkbp3: enables, IPI with UniProtKB:Q00987 PMID:19166840
- Fkbp4: enables, IPI with Nr3c1 PMID:11751894
- Fkbp5: enables, IPI with Nr3c1 PMID:11751894
- Fkbp7: enables, IPI with Hspa5 (has input Hspa5) PMID:14960307
- Fkbp8: enables, IPI with Dnah5 (has input Dnah5) PMID:29916806; IPI with Zmynd10 (has input Zmynd10) PMID:29916806
- Fkrp: enables, IPI with Canx PMID:15574464
- Flcn (folliculin): enables, IPI with Fnip1 PMID:23582324
- Flii: enables, IPI with Camk2d PMID:18588881; IPI with Myd88 (has input Myd88) PMID:19265123; IPI with Lrrfip1 (has input Lrrfip1) PMID:19265123; IPI with Lrrfip2 (has input Lrrfip2) PMID:19265123; 5 more
- Flna (filamin, alpha): enables, IPI with Myoz1 (has input Myoz1) PMID:11114196; IPI with Flnb (has input Flnb) PMID:12393796; IPI with Plcg2 PMID:15102471; IPI with Amot (has input Amot) PMID:18824598; 5 more
- Flnb: enables, IPI with Flna (has input Flna) PMID:12393796; IPI with Rflnb (has input Rflnb) PMID:24436304; IPI with Rflna (has input Rflna) PMID:24436304
- Flot1: enables, IPI with Sorbs1 PMID:11001060; IPI with Slc2a4 (occurs in cell of skeletal muscle; has input Slc2a4) PMID:16455755; IPI with Insr (occurs in cell of skeletal muscle; has input Insr) PMID:16455755; IPI with Cbl (occurs in cell of skeletal muscle; has input Cbl) PMID:16455755; 1 more
- Flrt2: enables, IPI with Unc5d (has input Unc5d) PMID:21673655; IPI with Adgrl3 PMID:25728924
- Flrt3: enables, IPI with Unc5b (has input Unc5b) PMID:21673655; IPI with Adgrl3 PMID:26235031; IPI with App PMID:26960425
- Flt1: enables, IPI with Cadm4 PMID:25893857
- Flt3: enables, IPI with Fiz1 (has input Fiz1) PMID:10409713; IPI with Fiz1 (has input Fiz1) PMID:20360400; IPI with Flt3l (has input Flt3l) PMID:7505204; IPI with Flt3l (has input Flt3l) PMID:7531700; 2 more
- Flt4 (FMS-like tyrosine kinase 4): enables, IPI with Vegfd (has input Vegfd) PMID:11279005; IPI with Kdr PMID:20224550; IPI with Tmem204 (has input Tmem204) PMID:20439428; IPI with Kdr PMID:23354168; 3 more
- Flvcr2: enables, IPI with Atp2a2 PMID:32973183; IPI with Hmox1 PMID:32973183; IPI with Cox4i1 PMID:32973183; IPI with Coxfa4 PMID:32973183; 3 more
- Fmn1 (formin 1): enables, IPI with Fnbp1 (has input Fnbp1) PMID:8605874; IPI with Ctnna1 (has input Ctnna1) PMID:14647292
- Fmnl1: enables, IPI with UniProtKB:D0ZIB5 PMID:34237247
- Fmnl3: enables, IPI with UniProtKB:O75044 PMID:21148482; IPI with Prpf40a (has input Prpf40a) PMID:9171351; IPI with UniProtKB:P68135 PMID:23222643
- Fmr1: enables, IPI with Nucleolin PMID:10567518; IPI with Fxr1 PMID:10567518; IPI with UniProtKB:Q9WVR4 PMID:10567518; IPI with Ybx1 PMID:11162447; 11 more
- Fn1: enables, IPI with Plcg2 PMID:15102471; IPI with Mfap2 (has input Mfap2) PMID:18281502; IPI with Svep1 PMID:36792666
- Fnbp1: enables, IPI with Fmn1 (has input Fmn1) PMID:8605874
- Fndc5: enables, IPI with Pts (has input Pts) PMID:11591653
- Fnip1: enables, IPI with Flcn PMID:23582324
- Fos: enables, IPI with Pias3 (has input Pias3) PMID:17442941; IPI with Jun PMID:2138707; IPI with Esr2 PMID:21565615; IPI with Mecom PMID:22308434; 1 more
- Foxa2: enables, IPI with Hif1a PMID:20609350
- Foxc1: enables, IPI with Gli2 PMID:25808752
- Foxg1: enables, IPI with UniProtKB:O43524 PMID:15084259; IPI with Tle1 (has input Tle1) PMID:16314515; IPI with Tle6 (has input Tle6) PMID:16314515; IPI with Mecp2 PMID:22357867
- Foxh1: enables, IPI with Drap1 (has input Drap1) PMID:12471260; IPI with Nkx2-5 (has input Nkx2-5) PMID:15363409; IPI with Gsc (has input Gsc) PMID:17568773; IPI with Gsc PMID:17568773; 1 more
- Foxk1: enables, IPI with Sin3b PMID:10620510; IPI with Sin3b PMID:22476904
- Foxk2: enables, IPI with Sin3a PMID:25402684; IPI with Fbxo24 PMID:38735474
- Foxl2: enables, IPI with Ddx20 (has input Ddx20) PMID:16153597
- Foxm1: enables, IPI with UniProtKB:P03129 PMID:10523841
- Foxo1: enables, IPI with Lrpprc (occurs in nucleus) PMID:17050673; IPI with UniProtKB:P10275 PMID:17202144; IPI with Cebpa PMID:17627282; IPI with Wdfy2 PMID:18388859; 12 more
- Foxo3: enables, IPI with Sirt2 PMID:17521387; IPI with Sirt1 PMID:17521387; IPI with UniProtKB:Q8WTS6 PMID:22402663; IPI with UniProtKB:P0DJI6 PMID:22510882; 1 more
- Foxo4: enables, IPI with UniProtKB:P56558 PMID:19932102
- Foxp1: enables, IPI with Foxp2 (has input Foxp2) PMID:14701752; IPI with Foxp4 (has input Foxp4) PMID:14701752
- Foxp2: enables, IPI with Foxp1 (has input Foxp1) PMID:14701752; IPI with Foxp4 (has input Foxp4) PMID:14701752
- Foxp3 (forkhead box P3): enables, IPI with UniProtKB:Q03347 PMID:17377532; IPI with UniProtKB:Q03347 (occurs in nucleus) PMID:17377532; IPI with UniProtKB:Q13469 PMID:17377532; IPI with UniProtKB:Q13761 PMID:17377532; 3 more
- Foxp4: enables, IPI with Foxp1 (has input Foxp1) PMID:14701752; IPI with Foxp2 (has input Foxp2) PMID:14701752
- Fras1: enables, IPI with Grip2 (has input Grip2) PMID:14730302; IPI with Grip1 (has input Grip1) PMID:14730302; IPI with Frem2 PMID:16880404
- Frat1: enables, IPI with Gsk3b (occurs in embryonic stem cell; has input Gsk3b) PMID:22064483
- Frem2: enables, IPI with Fras1 PMID:16880404
- Frey1 (Frey regulator of sperm-oocyte fusion 1): enables, IPI with Sppl2c, Izumo1 (occurs in endoplasmic reticulum membrane; occurs in spermatid) PMID:35960805
- Frmd4b: enables, IPI with Cyth3 (has input Cyth3) PMID:11445584
- Frmd6: enables, IPI with Nectin1 (has input Nectin1) PMID:22512338
- Frmd7: enables, IPI with Arhgdia (has input Arhgdia) PMID:23967341
- Frmd8: enables, IPI with Rhbdf2 (has input Rhbdf2) PMID:29897333; IPI with PR:Q96CC6 PMID:29897333
- Frmpd1: enables, IPI with Gpsm2 PMID:36787362
- Frmpd2: enables, IPI with Lrit1 PMID:29590622
- Frs2: enables, IPI with Grb2 (has input Grb2) PMID:16339969; IPI with Grb2 PMID:23452850; IPI with Grb2 (has input Grb2) PMID:9182757; IPI with Sos1 (has input Sos1) PMID:9182757; 1 more
- Fryl: enables, IPI with Pcbp1 (has input Pcbp1) PMID:11591653
- Frzb (frizzled-related protein): enables, IPI with Myoc PMID:19188438; IPI with UniProtKB:P09615 PMID:9096311
- Fscb: enables, IPI with Cabyr (occurs in testis; has input Cabyr) PMID:17855365; IPI with Ropn1l, Ropn1 PMID:27398160
- Fscn1: enables, IPI with Plxnb3 PMID:21706053; IPI with UniProtKB:P68135 PMID:24633326; IPI with Rufy3 (has input Rufy3) PMID:24720729
- Fsd2: enables, IPI with UniProtKB:Q70KF4 PMID:28740084
- Fsip1: enables, IPI with Akap4 (has input Akap4) PMID:12606363
- Fsip2: enables, IPI with Akap4 (has input Akap4) PMID:12606363
- Fstl1: enables, IPI with UniProtKB:Q14689 PMID:20054002
- Ftl1: enables, IPI with Scara5 PMID:19154717
- Fto: enables, IPI with Camk2a PMID:24488767; IPI with Camk2b PMID:24488767; IPI with Camk2g PMID:24488767
- Fubp1 (far upstream element (FUSE) binding protein 1): enables, IPI with Aimp2 (has input Aimp2) PMID:12819782
- Fundc1 (FUN14 domain containing 1): enables, IPI with Ulk1 PMID:24671035; IPI with Ulk1 PMID:25980607
- Furin: enables, IPI with Flna (has input Flna) PMID:9412467
- Fus: enables, IPI with Smn1 PMID:23681068; IPI with UniProtKB:Q6UWE0 (occurs in nucleus) PMID:27615052
- Fuz: enables, IPI with Cplane1 (has input Cplane1) PMID:27158779; IPI with Cplane2 PMID:35427153
- Fxr1: enables, IPI with Fmr1 PMID:10567518; IPI with Cyfip2 PMID:11438699
- Fxr2: enables, IPI with Fmr1 PMID:10567518; IPI with Cyfip2 PMID:11438699
- Fxyd3: enables, IPI with UniProtKB:P12336 PMID:15743908; IPI with UniProtKB:P41181 PMID:15743908
- Fyb1: enables, IPI with Lyn, UniProtKB:Q4V7G1, Clnk PMID:12681493; IPI with Lcp2 PMID:15477347; IPI with Skap1 (has input Skap1) PMID:17403904; IPI with Tmem47 (occurs in cytoplasm; occurs in plasma membrane) PMID:21881001; 1 more
- Fyn: enables, IPI with Khdrbs1 PMID:10077576; IPI with Khdrbs2 PMID:10077576; IPI with Hcls1 PMID:10713104; IPI with Sh2b2 (has input Sh2b2) PMID:10872802; 27 more
- Fzd2 (frizzled class receptor 2): enables, IPI with PR:Q9Z138 (has input PR:Q9Z138) PMID:12839624; IPI with UniProtKB:Q9Z138 PMID:12839624; IPI with Tmed2 (has input Tmed2) PMID:35353806
- Fzd3: enables, IPI with Vangl2 PMID:16687519; IPI with Cthrc1 (has input Cthrc1) PMID:18606138
- Fzd4: enables, IPI with Magi3 (has input Magi3) PMID:15195140; IPI with Wnt7b (has input Wnt7b) PMID:15923619; IPI with UniProtKB:O19116 PMID:18156211; IPI with UniProtKB:P0CG48 PMID:20495530; 3 more
- Fzd5: enables, IPI with Gopc PMID:11520064; IPI with Cthrc1 (has input Cthrc1) PMID:18606138
- Fzd6: enables, IPI with Cthrc1 (has input Cthrc1) PMID:18606138
- Fzd7: enables, IPI with Dlg4 PMID:12067714; IPI with Magi3 (has input Magi3) PMID:15195140; IPI with UniProtKB:O19116 PMID:18156211
- Fzd8: enables, IPI with UniProtKB:O75581 PMID:11029007; IPI with UniProtKB:O75581 PMID:11448771; IPI with Gopc PMID:11520064; IPI with Ryk (has input Ryk) PMID:15454084; 11 more
- Fzr1: enables, IPI with Skil (has input Skil) PMID:17215516; IPI with Sirt2 PMID:22014574
- G3bp1: enables, IPI with Dvl3 (has input Dvl3) PMID:21652632
